pyridine-containing compound metabolic process
Escherichia coli K-12, Gene Ontology annotations

The chemical reactions and pathways involving a pyridine-containing compound, i.e. any compound that contains pyridine or a formal derivative thereof.

Identifier: GO:0072524
Synonyms: pyridine and derivative metabolic process; pyridine-containing compound metabolism
Parent terms: is a metabolic process
Child terms with annotated genes: vitamin B6 metabolic process (11); nicotinamide nucleotide metabolic process (43); quinolinate metabolic process (2); pyridine-containing compound biosynthetic process (22); pyridine-containing compound catabolic process (18)
Aspect: biological process
Evidence codes: IEA electronic annotation

Genes annotated directly (2):
- gapA (glyceraldehyde-3-phosphate dehydrogenase A): involved in, IEA
- epd (D-erythrose-4-phosphate dehydrogenase): involved in, IEA

Further genes annotated to more specific terms (53):
alsE, dxs, eno, fbaA, feaB, glk, gnd, gpmA, gpmM, mdh, nadA, nadB, nadC, nadD, nadE, nadK, nadR, nnr, nudC, pdxA, pdxB, pdxH, pdxI, pdxJ, pdxK,
pdxY, pfkA, pfkB, pgi, pgk, pgl, phnN, pncA, pncB, pntA, pntB, pykA, pykF, rpe, rpiA, rpiB, serC, sgcE, sthA, talA, talB, tktA, tktB, tpiA, xapA,
ybhA, ytjC, zwf
